GO term: negative regulation of epithelial to mesenchymal transition
Species: Bos taurus
Database: Gene Ontology annotations
Description: Any process that decreases the rate, frequency, or extent of epithelial to mesenchymal transition. Epithelial to mesenchymal transition where an epithelial cell loses apical/basolateral polarity, severs intercellular adhesive junctions, degrades basement membrane components and becomes a migratory mesenchymal cell.
Identifier: GO:0010719
Parent terms: is a regulation of epithelial to mesenchymal transition; is a negative regulation of cell differentiation; is a negative regulation of multicellular organismal process
Regulates: negatively regulates epithelial to mesenchymal transition
Child terms with annotated genes: negative regulation of cardiac epithelial to mesenchymal transition (1)
Aspect: biological process
Evidence codes: IEA electronic annotation; ISS sequence or structural similarity

Genes annotated directly (3):
- SPSB3 (splA/ryanodine receptor domain and SOCS box containing 3): involved in, ISS
- SPRY2 (sprouty RTK signaling antagonist 2): involved in, ISS; IEA
- SPRY1 (sprouty RTK signaling antagonist 1): involved in, ISS

Genes annotated directly: involved in, IEA (19):
- F1MNS7
- MARK1 (microtubule affinity regulating kinase 1)
- SDHAF2 (succinate dehydrogenase complex assembly factor 2)
- KAT8 (lysine acetyltransferase 8)
- EFNA1 (ephrin A1)
- USF3 (upstream transcription factor family member 3)
- LDLRAD4 (low density lipoprotein receptor class A domain containing 4)
- EPHA4 (EPH receptor A4)
- MAD2L2 (mitotic arrest deficient 2 like 2)
- PPP2CA (protein phosphatase 2 catalytic subunit alpha)
- VASN (vasorin)
- FBXO11 (F-box protein 11)
- A0AAF6ZDH4
- SPRED1 (sprouty related EVH1 domain containing 1)
- GSK3B (glycogen synthase kinase 3 beta)
- IL17RD (interleukin 17 receptor D)
- SPRED2 (sprouty related EVH1 domain containing 2)
- FOXA2 (forkhead box A2)
- ZNF750 (zinc finger protein 750)

Further genes annotated to more specific terms (1):
- NOG (noggin)
